# GLIPIZIDE

Organism: Homo sapiens
Source: Probes & Drugs

Targets (16):
- KCNJ10 (potassium inwardly rectifying channel subfamily J member 10): blocker
- TSHR (thyroid stimulating hormone receptor): biochemical pActivity 5.4
- PPARG (peroxisome proliferator activated receptor gamma): agonist
- ABCC8 (ATP binding cassette subfamily C member 8): blocker; drug target
- KCNJ11 (potassium inwardly rectifying channel subfamily J member 11): blocker; drug target
- ADRA1A (adrenoceptor alpha 1A): cellular pActivity 4.85
- NFKB1 (nuclear factor kappa B subunit 1): biochemical pActivity 7.95
- CYP2C9 (cytochrome P450 family 2 subfamily C member 9): biochemical pActivity 5.1
- CNR1 (cannabinoid receptor 1): biochemical pActivity 7.73
- BLM (BLM RecQ like helicase): biochemical pActivity 4.3
- MAPT (microtubule associated protein tau): biochemical pActivity 4.35
- SURF1 (SURF1 cytochrome c oxidase assembly factor): biochemical pActivity 6.64
- HTR1A (5-hydroxytryptamine receptor 1A): biochemical pActivity 4.53
- AMPC: biochemical pActivity 4.85
- CYP3A4 (cytochrome P450 family 3 subfamily A member 4): biochemical pActivity 5.02
- LMNA (lamin A/C): biochemical pActivity 7.05
